NANS
Homo sapiens, Harmonizome dataset Pathway Commons Protein-Protein Interactions

N-acetylneuraminic acid synthase. This gene encodes an enzyme that functions in the biosynthetic pathways of sialic acids. In vitro, the encoded protein uses N-acetylmannosamine 6-phosphate and mannose 6-phosphate as substrates to generate phosphorylated forms of N-acetylneuraminic acid (Neu5Ac) and 2-keto-3-deoxy-D-glycero-D-galacto-nononic acid (KDN), respectively; however, it exhibits much higher activity toward the Neu5Ac phosphate product. In insect cells, expression of this gene results in Neu5Ac and KDN production. This gene is related to the E. coli sialic acid synthase gene neuB, and it can partially restore sialic acid synthase activity in an E. coli neuB-negative mutant. [provided by RefSeq, Jul 2008] (NCBI Entrez Gene Database, 54187)

Link: http://www.ncbi.nlm.nih.gov/gene/54187
Set type: interacting protein
Association: protein-protein associations from low-throughput or high-throughput protein-protein interaction data
Measurement: association by data aggregation

Genes (100):
AARS1, ACTG1, ACTN1, ADSL, ALDH7A1, ALDH9A1, ALDOA, AMBRA1, ANKFY1, ASNS, ASS1, ATG3, BAG3, CAND1, CBR1, CKB, CNDP2, COPA, CRK, DCAF1, DCAF11, DCAF17, DCAF5, DDA1, DDB1,
DDB2, ECHS1, EEF2, EIF3H, EIF3M, EIF4E, ESD, ETFA, FARSB, FASN, FKBP4, FLNA, GAPDH, GBP2, GMPS, GNAI2, HADHA, HSP90AA1, HSP90AB1, HSPA1B, HSPH1, IARS2, IDH3A, LAP3, LARS1,
LDHA, LTA4H, MCM2, MDH1, MTHFD1, MVD, MYG1, MYH9, NAMPT, NEDD8, NHERF1, NPEPPS, NRBF2, NUMA1, PA2G4, PCMT1, PDIA3, PGK1, PKM, POLE3, PPP4R3B, PRKAA1, PRKDC, PSAT1, PSMB5,
PSMD1, RAD23B, RPL5, RPL7, RPLP0, RPLP2, RPS3A, RPS4X, RPS6, RPSA, SEPTIN9, SHMT2, SPTAN1, SRM, SUMO2, TARS1, TCP1, TKFC, TNIK, TPM3, UBA1, UBC, WARS1, WDTC1, XPO1
